PMC2842130__F9
Homo sapiens, Harmonizome dataset PFOCR Pathway Figure Associations 2023

Redoxosomal signaling for IL-1B and TNFA pathways (Pathway Figure Optical Character Recognition, )

Study: PMC2842130
Link: https://pfocr.wikipathways.org/figures/PMC2842130__F9.html
Set type: pathway

Genes (7):
TRAF2 MYD88 TNF TRADD IL1R1 SOD1 TRAF6
